Organism: Xenopus tropicalis
Source: Alliance of Genome Resources disease annotations
Evidence codes: IEA electronic annotation

Associated genes (1):
- hnrnpa1 (heterogeneous nuclear ribonucleoprotein A1): implicated via orthology, IEA based on HNRNPA1 (Hsa)

Disease: distal myopathy 3
A distal myopathy that is characterized by adult onset of slowly progressive distal muscular weakness and atrophy affecting the upper and lower limbs, leading to difficulties using the hands and walking difficulties and that has significant linkage to 2 distinct regions on chromosomes 8p22-q11 and 12q13-q22 and that has material basis in heterozygous mutation in the HNRNPA1 gene on chromosome 12q13.
Identifier: DOID:0111189
Synonyms: distal muscular dystrophy 3; distal myopathy type 3; FINNISH UPPER LIMB-ONSET DISTAL MYOPATHY; MPD3
Parent terms: is a autosomal dominant disease; is a distal myopathy
